# Grb2-EGFR complex (GO:0070436)

Organism: Mus musculus
Source: miEAA, GO Annotations indirect mature

microRNAs (7):
mmu-miR-329-3p, mmu-miR-362-3p, mmu-miR-3971, mmu-miR-466f-3p, mmu-miR-466i-3p, mmu-miR-467f, mmu-miR-669f-3p
